# SOX3

Organism: Mus musculus
Source: Enrichr library JASPAR PWM Mouse 2025
Set type: genes with a predicted binding motif of a transcription factor near the promoter
Resource: https://jaspar.elixir.no/

Genes (1463):
Asf1a, Vsig10l, Xiap, BUB1B-PAK6, Otol1, LPA, Fam163b, Nras, Hamp, Cyp26b1, CLEC4C, Marcol, Teddm1a, Aaas, Pdcd1lg2, Rfpl4b, R3hdm4, Asb5, Clu, Tmod4, Or2ag2, Exd2, Tmem131l, Hars1, Cntn2,
OR10H3, Plk4, Akr1b10, Ddah2, Hid1, Adat2, Klf17, Or2d2, Sh2d1b1, Alkbh8, Stim2, Sltm, Ear3, Spam1, Tubal3, Ctso, Timp3, Fyn, Sec11a, Fcer1a, Prom2, Zbtb11, Setd2, Msmb, Prdx5,
Or6b3, Pom121l12, Med10, Tmem248, Ncdn, Dnah1, Wwp2, Garin3, Rnf207, Armc3, OR5K4, Tnfsf4, Tmprss12, OR1A2, Rab6a, MUC3B, Ptrh2, Tars2, Ubl4a, OR4A16, Cntln, Nipsnap3a, Ppm1j, Dpysl5, Ascl3,
Spem3, Prpf18, Arf5, Bckdha, Cndp1, Or4f6, Ifnl2, Ppme1, Eqtn, Ccl27a, Colec11, Adam20, Taok2, FAM9B, Or51q1, H4C15, OR2T7, PRR23B, Pde6a, Mapt, Riox2, Tpp2, Or5m9, Efcc1, Lsg1,
Mgam2-ps, Nr2e3, Mcmdc2, Catsperg2, Yes1, Zmynd19, Edc4, Proser1, Ghrhr, Phb2, Tyw2, Plaat5, Bicd2, Pmis2, Cdc42, Dynlrb1, GRAPL, Rdh11, Nmt1, Or10v1, OR4X1, Capza2, Slc4a1, Slpi, SUPT20HL2,
Hoxd11, Aqr, Cd74, Ccdc126, Srd5a2, OR7G3, Dsg1a, Rbm6, F2rl2, Fbxw20, Serpina5, Insc, Pex3, Or10ad1, Cipc, Slc12a8, Tlr8, Lrp10, P2ry13, Itm2b, Or2a14, Glmn, Thoc2, Gpr82, Tpgs1,
Ska1, Ercc6, Gapt, Mtmr12, Pcif1, Evl, Galp, Taf7l, Atp2b4, Ints4, Stk33, Or10a3, Chrna3, Pnma8a, Tom1, Erich2, Dhx15, HLA-DRA, Smim22, Tpo, Rflna, Ntrk3, Kcnj5, Lrrtm4, Mapre2,
Fam169a, Marco, Nubp2, Nopchap1, Lifr, Or5b3, Rps6ka3, OR2AK2, Npas1, Larp4b, H2ac4, AU040320, Samd8, Or2b6, Gltpd2, Tmem167, Cryab, Higd1c, Uxt, Vipr2, Apoc3, Dnajb5, Dpm2, Ube2a, Ces1g,
Pigt, DNAH7, Impg2, Ccdc54, Psma1, OR52E6, Nmur2, Pdzd2, OR1I1, Figla, Izumo1, Pate3, Scaf8, Scn3a, Or56a3, ZNF292, Rnase4, Tceal6, Stambpl1, Dync2i1, Havcr1, Dnmt3b, Loxl3, Vps29, SERPINA1,
Aif1l, Ascl4, Fam89b, Pced1b, OR2AJ1, Hsd11b1, Cldn4, Or4d10, Slc46a3, Bloc1s5, Cdc37, Mmp13, Tmcc3, Ddi1, OR13F1, Col3a1, Tuba8, Noxred1, Zfp212, Ifng, Ttc39a, Ube2i, Mrgprx1, Elavl4, Rpl15,
Rbm47, Pcdhga6, Or1b1, Cd52, Clps, Cfap157, Nupr1, Ttc36, Spata6l, Eno4, Ces4a, Myl10, Pacrgl, Acvr1b, Trabd, Gpc2, Stpg4, Cacnb3, Abhd18, Chmp1b, Gpr34, Saal1, Pot1a, Or13a1, Ern2,
DCAF8L1, Grk2, Coch, Mgat5b, Prss53, Hnf1a, Gnrh1, Txnrd2, Fam171a1, Hrh4, Wbp1, Cbx2, Comt, Cd226, ZNF558, Glipr2, Bpifa1, Ca3, Allc, Klrc1, OR5T2, OR7G2, Atp6v1a, Spink14, Bglap,
Cfhr1, Tmem126a, Adnp, Arhgap29, KRTAP10-11, Kcnh7, Fbh1, ZNF34, Gatad1, OR13C8, Epc1, Eif4a3, Brms1l, Kpna2, Slc38a1, Lin28a, Gsg1l2, Polrmt, Smim40, Pcdhb3, B9d1, Ubash3b, Mtch2, Dnaaf4, Acaca,
Adrb2, Phlda2, Cd5, Cwc22, Dhx40, Inhbe, Fubp1, Ckmt2, Slamf1, Helq, Tex101, Slc7a8, Lasp1, Myh7, OR4C16, C8a, Wdfy1, CHURC1-FNTB, Or8k3, Atg4a, Coq8b, Scarb2, Fut7, Il4, Heatr3,
Trex2, Ccdc182, Calcrl, Zkscan4, Or52h1, Marchf10, Eif4e2, Cdk16, Mgam, Krtap1-4, Hfe, Mrpl44, Rb1cc1, Gpr87, OR4C46, Cdca7l, Or13g1, Arl5a, Nrde2, Yeats2, Pja2, Prpf38b, Foxl1, Dus1l, Mns1,
Il22, Rnf128, H2ab2, Akap4, Pzp2, Tsga10, CTAG1B, Matn2, Slc9a4, Or6b1, Tmem109, Ndufa2, Sprr4, ZNF286A, Ugt2a1, Prss2, Telo2, Frmd3, Ly6g5b, Kdm4a, Btbd17, C1d, Zfp445, Rbm4, RNF103-CHMP3,
Svip, Or8u3, REG1A, Chia1, TAS2R1, Mobp, TAS2R13, Zwint, LYZL2, Cuzd1, Bola1, Or51b6, Cfi, Cyria, Cpa4, OR5AC2, Rbm12b1, Slco2a1, Sirpb1a, SPATA31F1, Get1, Xrcc4, Klhl4, Rbmx, Usf1,
Laptm4a, ZNF780A, Psmb4, ZNF519, Or2a25, Med13, Jkamp, Primpol, Zfp518b, Slc39a12, Hey2, Ola1, Il21, Tlr9, Drc1, Ciao2b, H2ap, Lrmda, Tuba1a, Or4s2, Ctsc, Dand5, Gpr161, Sec11c, Plin5,
Clrn3, Tspo, Zdhhc9, Degs1, OR5T3, SLC22A9, Spink13, Amigo2, KRTAP5-11, TAS2R60, Rhobtb3, Cox7a2l, Cd300c, Ndrg4, Or2d3, Trex1, Mtfp1, Csrp1, ZNF605, Rnaseh1, Spata31h1, Enthd1, ZNF121, HBA2, Dcakd,
Gpr37, Arnt2, Phf11, Ppp1r14d, SLCO1B1, TAS2R40, Hspa5, Pglyrp1, C1qtnf1, Elf5, Tmigd1, Spsb3, Lmbrd1, Sephs1, Rsu1, Cpox, Psmd8, Dsg3, Ippk, Abi3bp, Saxo1, OR8K5, Bpifb2, Cxcr4, Csta1,
Timmdc1, Erlin2, Rbm7, Rptn, Ywhab, ZNF429, Abcg8, Ptger2, Fcer2a, Mios, Cd300lf, Pigr, Oca2, Myef2, Veph1, Gsdmd, Cfap58, Kif20a, Frat1, Dact3, Slc16a5, Nfya, Smc1a, Chmp2a, Pinx1,
Lgals3, Tmem258, Abca4, Hacd4, Fcmr, Abcb1b, Mterf2, Or8k1, Fkbp11, Ubr1, H2bc4, Wscd1, Lancl2, Apcs, Or52a5, Nts, Map4k5, Il21r, Snai1, Dhrs7, Inka2, Fzr1, Klrk1, Ascc3, RBMXL3,
Csgalnact1, Plekhs1, Cyp1b1, Foxi2, Ankrd16, Tpsb2, Susd5, Tmem252, Wnt2, Pias2, Tstd2, Eif5, Sgo1, Cul1, Ano3, Treml4, Ctnnbl1, Ccl28, Acot1, Efl1, OR14A2, Cryba2, Rab7b, Gpr39, Klf7,
Vldlr, SERPINB3, Krtap27-1, Arl9, Wdr17, Tex47, Rpl39, Muc20, MSANTD3-TMEFF1, Btg2, Il6st, Egfl7, Pcgf3, Cdca4, SERPINA3, LOC107987479, Tspan10, Cbr1, Naaladl1, Mpp3, Cavin4, Ing4, Phka2, Camkv, Pcdha10,
Aspscr1, Styk1, VN1R5, Churc1, Wfdc8, C2cd3, Pias4, Tmem168, Aldh1a1, Arhgef7, Or52r1, Nlrp12, Or4c11, Tmt1a, Vta1, CYP4F2, Or52n2, Cttnbp2nl, Abcb8, Vezt, OR51C1, OR7E24, Dpep2, Dok5, Ranbp10,
Notch1, Psmd12, Zwilch, Bpnt2, Grwd1, Ddx39b, Tnnc2, Gad2, ZC3H11C, Dcx, Upk2, Naalad2, Sgk3, Stard3, Cenpp, Rgs2, Or2a12, Cbln1, Jade3, Serpina1f, Sumo2, Gsdmc, Agxt2, DEFB135, Smarcc1,
DEFB136, Zbtb32, Cdc40, Tgfbrap1, Tjp3, Cd200r1, SERPINB1, SLX1A, Clec2d, Bcl2a1a, Tsr1, Mapk8, Slc14a2, Ankrd40, Krt75, Ifit1bl2, Or6f1, Cldn11, Sox2, Gpr31, Zbtb17, Chd7, Hnrnpab, Stab1, Smim10l1,
CYP3A5, Ndfip2, Dqx1, Hcst, Cox20, Eif4enif1, Slc3a1, Or2l13, Tas1r2, Specc1, Chst7, Gmfb, Slc39a2, AQP12B, Or3a1, Magi3, Slc12a3, Tnfsf14, Sntn, Wfdc11, Gabrb1, Crtc1, Trp53rkb, Mpzl2, Or2w1,
Ddx39a, Ifi211, Psma7, ST20-MTHFS, Or5d14, Or6c3, Agxt, Arl2, Pde6h, Actbl2, GUCA1ANB-GUCA1A, Sh3rf2, Pcdha9, Pxdn, Mtm1, Serbp1, S1pr4, Cdrt4, Smc1b, Samsn1, Prss8, Rag2, OR4X2, Potefam1, Ostc,
Dguok, Syne4, Ost4, Abcc2, Sh2d6, Erh, Adgrg7, Mroh2b, Ctss, Ugt1a1, Ccdc30, Or4c15, Il1rn, Hdac11, Cort, Adra1d, Trim37, Pkd1l1, S100a9, Sub1, Rnf144a, Cd37, Rbis, Tspan8, Rbm25,
Tinag, Zzz3, Dennd2d, Rhobtb1, Brd1, Ca14, Tex26, Dcun1d1, Crip2, Mrps18c, LOC112694756, Cdc42ep3, Ttc6, Lats1, Mplkip, Puf60, Zfp775, Defa6, Odf1, Gpr52, Cpb2, DEFB105B, Itga11, Ferry3, Or5k3,
Amn1, Lkaaear1, Cd79a, Tnfaip8, Or2c1, Ddit4l, Tafa2, Eif1b, Tspan13, Klk6, OR5P2, E2f3, Shoc1, Clcn6, ZNF233, OR8H3, Trim5, Or10a4, Tspan9, ZNF395, Mt4, Lrrd1, Fndc9, Lalba, Eci2,
Cald1, Lrrc61, Anxa13, Sap18, Spmip11, Zfp92, Peli1, Gnal, TAS2R14, Cacnb1, Kcnh8, Axin1, Pgap1, Stag3, Rtp4, Cpsf3, Tmc1, Tbc1d21, Tmem232, Carns1, Ptpn9, Or52j3, Tox2, Zmym1, Pcdhb12,
Tank, Cyp2e1, Rab3b, Trim43b, Heatr6, Zbed6, Qtrt2, Glul, Fpr2, Aatk, Dusp12, Dhx58, LILRB5, Igip, Gpr26, Mageb18, Rbm4b, Vsig1, Dbn1, KRTAP13-2, Aspdh, Iqcf1, Gal3st3, Rnase1, Glipr1l2,
Macroh2a1, ZNF397, Srgn, Or2y1, Pcdhga5, Mms22l, Stat4, Mrps24, Ugt1a7c, Or51f1, Pla2g10, Or51i2, Jagn1, Adat3, Anpep, Abhd2, Ntpcr, Tmem236, Cdkal1, Cic, Clec10a, Ak4, Msantd5, Nkd1, Tmprss15,
Snx30, Ca5b, Pcdhb4, Tcaim, Kif2b, Or4l1, Arap1, Zfp414, Gcc1, Cirbp, Il1rl2, OR4C45, Ackr1, Ccl20, SPINK9, Cstf2, Bsdc1, Cav2, KIR2DL4, Abcc1, Nek4, OR4C6, Spop, Csn1s1, Wdr83os,
Fbxo47, Aplp1, Senp7, Uba1, Topors, Pias1, ZNG1F, Cers2, Zscan5b, Tlr1, Banf2, Fdft1, Spata31g1, SPIN2B, Trappc2l, Ppm1f, Fam110c, Litafd, Il36g, OR51T1, Chchd4, Tm4sf20, S100a11, Saxo6, PPP1R2B,
TCL1B, Cdh15, Rxfp1, Gzmk, Efcab7, Slc5a1, Arhgef33, Or10q1, Serpinb6a, ZNF358, Rasl10b, Gabra4, Or4k15, Cdhr4, Mocos, OR8G5, Slc22a2, Frrs1l, OR8S1, Tom1l1, NT5C1B-RDH14, Stk40, Pck1, Crisp1, Nrp1,
Pigg, Tktl1, Slc36a3, Aoc1, Tdp2, Mpz, Or5d18, Dnajc4, Drd3, Zcchc12, Psme1, Mtmr9, Slc17a7, Mllt10, Hoxd9, Krt36, Cst3, Psma4, Or6k2, Cldn1, Rad9b, Ramac, Ttc9b, Pex16, Cd1d1,
Ddx17, Nme7, SLC25A52, Nkx2-5, B4galt7, Stk24, Or4f17, Dsg4, Actg1, Serpinb9, Sh2d2a, C1s1, Lrrc58, Sbsn, Trim10, Vegfd, Mrps35, C4a, Pex26, Cdk2ap1, Otoa, Kctd7, Spata46, Angptl3, Hspa12a,
Fbxo17, Apex2, LY6S, Akap9, Ablim1, Tor4a, Upp1, Sycp2, Or4k1, Acsbg1, Aldob, Or8d1, Gramd4, ZNF420, Dido1, Hba-x, Gapdh, Sdhc, Hat1, CES3, Arl11, Vsig10l2, Pcdhga8, Tal1, Chn1,
Hddc2, Mlxipl, Or8b3, Fam162b, Selenop, TAS2R10, Kif5a, ZNF845, Afg2b, OR5L1, Kcne3, Gnl2, Josd2, Ppy, Or5an1, SLCO1A2, Ang, Dync1i1, Or6s1, Pla2g2c, Fbxw2, Ca13, Or4b1, Pcdhb5, Nup210l,
Ndufaf4, Polr1a, Pbld1, Pla2g4c, Srfbp1, Flad1, H2bc13, Oas1b, Arb2a, Casq2, Galnt11, Acot9, Tnfaip8l2, Ist1, Saxo2, Adap2, Mogat2, Emg1, P2rx7, Lgmn, Cstb, Krtap26-1, Akr1d1, Or13d1, Gabpb1,
Atg14, Tshb, OR2A1, Aph1b, Rrs1, Rsph10b, Angptl7, Cdc42ep2, Zswim8, Tas2r146-ps1, Dysf, KRTAP13-3, Spag11a, Snrpn, Msr1, Hecw1, Ptp4a1, Zfp263, Sspn, Klrb1, Gabre, Dnmt3l, Gbp6, Slc24a5, Cnih2,
Sox30, Nmral1, HLA-DQB2, Glyat, Tln2, Lgalsl, Stx7, Dnajb4, Lzts1, Sf3a3, Ccnt1, Pfkfb3, Tspan32, Kcnk13, Slc22a5, Trhr, Tmem223, Rsbn1, Scp2d1, Cep170, Selenok, C1QTNF9B, Colq, Vcpkmt, Smpdl3a,
Rtl8c, Ifne, Ccdc184, Sacs, Hcrt, Mpeg1, Chordc1, Timm17b, Mybl1, Nt5dc2, Zc4h2, Rhot2, Trpc4ap, Rlig1, Tektl1, Pdap1, Lax1, DEFB118, Rbmx2, Sult2a1, VN1R4, Odaph, Fbxl15, Tfap2b, Gripap1,
Pasd1, Snrnp27, H2az2, CYP4F8, H2ac21, Gls2, Smim38, Hsp90aa1, Mtfmt, OR7A17, Borcs5, Naif1, Nans, Mrgbp, TMSB4Y, Or6c75, SLC60A2, Or6c70, Omg, Tex13d, Rnf214, Spcs3, Mthfr, Cfap36, Tnxb,
Hibadh, Atp6v1b1, Acaa1a, Ldah, Ribc2, Huwe1, OR2T5, Gzmb, Psors1c2, Lratd1, Or6c76, Cpxcr1, KRTAP4-3, Vpreb1a, Actmap, Obp2b, INS, Or4c12, Nlrp9b, Arrb1, Sycp3, Irak1, Drg2, Pitrm1, Tmco1,
Glipr1l1, Slc13a2, Gpr180, Ap1s3, RBMY1D, Cep72, Prkd2, Kcne5, Gimap5, Serpinb10, Ms4a18, Tada2a, Mtmr7, Pnkd, Soat2, Sp7, BOLA2B, Taf12, Slc22a12, DEFB132, OR51V1, Tmem278, Tead3, Septin5, Tmem94,
Adcy10, Pcdhb6, Pigu, Or10a2, Cops3, Sun2, Ackr4, Galns, Ccr1, Krt5, Arrb2, Cox6c, Eif1ax, Gja8, Dmrta1, Pcgf2, Nsg1, Chac2, Milr1, Septin10, Tk2, Traf4, CYP2A7, Ube2e2, SGO2,
Slc2a2, OR5F1, Dmtf1, Rtp3, Rtp1, Uchl3, Dnpep, Magea10, Kcnj13, Cldn20, Sptlc3, Prdm13, Otor, Sfrp4, ZNF561, Manea, Cxcl10, MS4A6A, Lrrcc1, Ddo, Yars2, Stk39, Gadl1, Gphb5, Rab36,
Cd19, Kif4-ps, Smyd1, Emc9, Fundc1, ERVFRD-1, Fam133b, Fmo4, Cimip3, Mfsd8, Rps14, Ifna7, TCP11X1, Tektip1, Fen1, Tgm4, Gramd2b, Stx18, Pcmt1, Sco2, Pmp22, Hnrnpc, Ly6l, Septin6, Or2at4,
Clk4, Csf3r, Eno1, Nup62, Ppm1a, Fbn1, Faf1, Reps2, Slc13a1, Ipcef1, Maged1, Hemgn, Capsl, Slc30a8, Trir, Ubxn8, Slc68a1, Pcdha2, Pvrig, OR14C36, UTP14C, Lrp12, Dnajc5, Slc35a3, Zfp287,
Elfn1, Trat1, Hif1an, Xaf1, Cep135, Ldhal6b, Ulk2, Cstl1, Mycbp, CLDN34, Kat2b, Zfp422, Ccl11, Ing1, Kng1, Cdhr3, DYNLT1, OR5H15, Lsr, Edem2, Prl, Ggt6, Klhl28, Dhcr24, Pdcl3,
Kif3c, PRAMEF7, Zyg11b, Erbin, Or52n1, Frmpd3, Tmem242, Or10g9, Bcl9l, Or5d3, Foxj2, Mgat4c, Slc48a1, Mycl, Gsr, Vdac2, Snrpe, Tmem268, Gpx6, OR9H1, CDY2A, Fbxo15, SIAH1, RBAK-RBAKDN, Rnf10,
Ube2v1, KRTAP4-5, Tmem63c, Tac4, Faim, Rdh16, A1cf, Zc3h10, Aadacl4, Cul4b, Hsd3b1, Bex4, Mrpl11, Or2h1, Pcdha4, TNFRSF10D, Stmn2, Ssbp3, Cobl, Crygs, SSX4B, Serp2, Atl3, Shb, CYP4F12,
Slc6a15, Dntt, Or56b1, Psmg1, Acot13, Vwf, Mucl3, OR7D4, Tekt1, B2m, Brd8, Togaram1, Wtap, Klk1, Fdps, Nbeal1, Pcdhb7, Atat1, OR10AG1, Cd209a, Nutf2, METTL2B, Sec31a, Plpp6, Adcy4,
Cacna1c, OR7G1, Tmem39a, Alyref, MMP23B, Chst10, Hsd17b12, Srms, Adh7, Terf2, TRIM6-TRIM34, Fam228a, Pcsk7, PWWP4, Il31ra, Prr18, Nox1, Tcf12, Zik1, Apol7a, Slc16a4, Fbn2, Bmp3, Med12, Zfp354c,
CES2, Col5a3, Ptov1, Cpeb3, TCP10L, Or10x1, Llgl1, Accs, Lrr1, Hint3, Liat1, Fsd2, Or5b12
